minor groove of adenine-thymine-rich DNA binding
Saccharomyces cerevisiae S288C, Gene Ontology annotations

Binding to a DNA structure formed by the minor groove of adenine-thymine-rich DNA regions. Examples of proteins having this function are AT-rich interaction domain (ARID)-containing proteins.

Identifier: GO:0003680
Synonyms: AT binding; AT DNA binding; AT-rich DNA binding
Parent terms: is a DNA secondary structure binding
Aspect: molecular function
Evidence codes: IDA direct assay

Genes annotated directly (3):
- DAT1 (Dat1p): enables, IDA PMID:2670564
- SMC2 (condensin subunit SMC2): enables, IDA PMID:9727028
- SMC1 (cohesin subunit SMC1): enables, IDA PMID:9727028
